Organism: Homo sapiens
Source: Enrichr library Virus-Host PPI P-HIPSTer 2020
Set type: human proteins that interact, or are predicted to interact, with a virus or viral protein
Resource: http://phipster.org/

Genes (23):
- PDE4D (phosphodiesterase 4D)
- WASF1 (WASP family member 1)
- DIAPH1 (diaphanous related formin 1)
- FASLG (Fas ligand)
- SRC (SRC proto-oncogene, non-receptor tyrosine kinase)
- FBXO11 (F-box protein 11)
- ARHGEF11 (Rho guanine nucleotide exchange factor 11)
- VARS1 (valyl-tRNA synthetase 1)
- ENAH (ENAH actin regulator)
- FMNL1 (formin like 1)
- BAG3 (BAG cochaperone 3)
- CD8A (CD8 subunit alpha)
- PFAS (phosphoribosylformylglycinamidine synthase)
- STAT1 (signal transducer and activator of transcription 1)
- ESR1 (estrogen receptor 1)
- EZR (ezrin)
- EVL (Enah/Vasp-like)
- YLPM1 (YLP motif containing 1)
- MEX3C (mex-3 RNA binding family member C)
- STAT3 (signal transducer and activator of transcription 3)
- DAAM1 (dishevelled associated activator of morphogenesis 1)
- GRB2 (growth factor receptor bound protein 2)
- SRPK2 (SRSF protein kinase 2)

Gene set: Horsepox virus HSPV013
